Organism: Drosophila melanogaster
Source: Gene Ontology annotations
Aspect: molecular function
Evidence codes: IBA biological aspect of ancestor; IDA direct assay; IEA electronic annotation; IMP mutant phenotype; NAS non-traceable author statement

Genes annotated directly (7):
- Mtp (Microsomal triacylglycerol transfer protein): enables, IEA
- Npc1a (Niemann-Pick type C-1a): enables, NAS PMID:29649482; IEA
- Apoltp: enables, IMP PMID:22844248; IEA; IBA
- wun2 (wunen-2): enables, IDA PMID:15331773
- apolpp (apolipophorin): enables, IMP PMID:22844248; IDA PMID:8742826; IEA; IBA
- Npc1b (Niemann-Pick type C-1b): enables, NAS PMID:29649482
- cv-d (crossveinless d): enables, IEA; IBA

Genes annotated directly: enables, IBA (10):
Eato Abca3 CG1801 CG8908 ldd CG6052 CG1494 CG31213 CG43672 CG42816

Further genes annotated to more specific terms (47):
Atg9, ATP8A, ATP8B, cert, CG10300, CG10301, CG10353, CG11069, CG12926, CG13893, CG1902, CG30339, CG30392, CG3149, CG31636, CG31729, CG32087, CG32407, CG32485, CG32579, CG33298, CG33514, CG33965, CG33966, CG4301,
CG6299, CG6565, CG6938, CG9084, CG9981, GramD1B, IPIP, Npc2a, Orp8, Osbp, prel, rdgB, rdgBbeta, scramb1, scramb2, slmo, Start1, subdued, Tango5, vib, Vps13, Vps13D

GO term: lipid carrier activity
Directly binding to a specific lipid and delivering it either to an acceptor molecule or to a specific location.
Identifier: GO:0005319
Parent terms: is a molecular carrier activity
Child terms with annotated genes: lipid transfer activity (31); intramembrane lipid carrier activity (21)
